Compound: CMLD-2
Species: Homo sapiens
Database: Probes & Drugs

Targets (9):
- POLB (DNA polymerase beta): biochemical pActivity 4.45
- RECQL (RecQ like helicase): biochemical pActivity 4.68
- MCL1 (MCL1 apoptosis regulator, BCL2 family member): biochemical pActivity 5.33
- ELAVL1 (ELAV like RNA binding protein 1): inhibitor; biochemical pActivity 6.46
- KDM4E (lysine demethylase 4E): biochemical pActivity 4.45
- TDP1 (tyrosyl-DNA phosphodiesterase 1): biochemical pActivity 4.78
- FFP: biochemical pActivity 4.15
- CTDSP1 (CTD small phosphatase 1): biochemical pActivity 5.01
- BLM (BLM RecQ like helicase): biochemical pActivity 4.6
